# autosomal dominant nocturnal frontal lobe epilepsy

Organism: Danio rerio
Source: Alliance of Genome Resources disease annotations
Evidence codes: IEA electronic annotation

A frontal lobe epilepsy that is characterized by autosomal dominant inheritance with childhood onset of clusters of brief nocturnal motor seizures with hyperkinetic or tonic manifestations.

Associated genes (1):
- chrnb2 (cholinergic receptor, nicotinic, beta 2): implicated via orthology, IEA based on CHRNB2 (Hsa)

Further genes annotated to more specific terms (5):
chrna2a chrna2b chrna4b kcnt1a kcnt1b

Identifier: DOID:0060681
Synonyms: ADNFLE; autosomal dominant epilepsy; ENFL; FAMILIAL SLEEP-RELATED HYPERMOTOR EPILEPSY; nocturnal epilepsy, frontal lobe type; nocturnal frontal lobe epilepsy
Parent terms: is a autosomal dominant disease; is a frontal lobe epilepsy
Child terms with annotated genes: autosomal dominant nocturnal frontal lobe epilepsy 1 (1); autosomal dominant nocturnal frontal lobe epilepsy 3 (1); autosomal dominant nocturnal frontal lobe epilepsy 4 (2); autosomal dominant nocturnal frontal lobe epilepsy 5 (2)
